Organism: Homo sapiens
Source: Gene Ontology annotations
Aspect: molecular function
Evidence codes: IBA biological aspect of ancestor; IMP mutant phenotype

Genes annotated directly (2):
- GTPBP3 (GTP binding protein 3, mitochondrial): contributes to, IMP (occurs in mitochondrion) PMID:29390138
- MTO1 (mitochondrial tRNA translation optimization 1): contributes to, IMP (occurs in mitochondrion) PMID:29390138; IBA

GO term: tRNA 5-taurinomethyluridine synthase activity
Catalysis of the reaction: 5,10-methylenetetrahydrofolate + taurine + GTP + H2O + uridine34 in tRNA + A = 7,8-dihydrofolate + GDP + phosphate + 5-taurinomethyluridine34 in tRNA + H+ + AH2.
Identifier: GO:0160236
Parent terms: is a transferase activity; is a catalytic activity, acting on a tRNA
